Phenotype: retarded seam cell fusion
Species: Caenorhabditis elegans
Database: WormBase phenotype annotations
Description: Seam cells fuse to form a continuous syncytium along the body wall at a later stage of development compared to control.
Identifier: WBPhenotype:0002018
Parent terms: is a seam cell fusion variant

Genes whose perturbation gives this phenotype (5):
- ain-1 (ALG-1 INteracting protein): (allele) WBPaper00026707
- alg-1 (Protein argonaute-1): (RNAi) WBPaper00031488
- dcr-1 (Death-promoting deoxyribonuclease): (allele) WBPaper00042320
- kin-19 (Casein kinase I isoform alpha): (RNAi) WBPaper00037838
- sea-2 (Signal element on autosome protein 2): (allele) WBPaper00042320
